Factor: SUMO1 (small ubiquitin like modifier 1)
Species: Homo sapiens
Database: GTRD 20.06
Method: at least one ChIP-seq meta-cluster of the factor in the promoter, -1000 to +100 bp from the transcription start site

Bound genes (1116):
AAAS, AAGAB, AARS2, ABCA17P, ABCA3, ABCC5, ABCD4, ABHD16A, ABLIM3, ABT1, AC005523.1, AC008572.1, AC009163.7, AC009509.2, AC009720.1, AC010319.5, AC010761.6, AC011445.2, AC016773.1, AC022784.3, AC027031.2, AC073896.4, AC090791.1, AC092431.1, AC092720.1,
AC093904.1, AC106028.2, AC108134.2, AC114803.1, AC120498.9, AC233992.3, AC242426.2, AC242426.3, AC254633.1, ACBD4, ACOX3, ACSF3, ACTB, ADAT2, ADGRL1, ADGRL1-AS1, ADHFE1, ADNP, ADORA2A, ADPGK, ADPRS, AFF1, AGFG1, AIMP1, AJ003147.2,
AKIRIN1, AL031985.3, AL117378.2, AL133396.2, AL359182.1, AL359711.2, AL627171.1, ALDH4A1, ALG10, ALG10B, ALG2, ALG5, ALKBH3, ALOX12B, ANAPC2, ANAPC7, ANG, ANKMY2, ANKRD13A, ANKRD36, ANKRD36B, ANKRD40, ANKRD46, ANKS6, AP001107.3,
AP001107.5, AP002478.2, AP005329.3, AP3S2, AP4B1, AP4E1, AP5S1, APC2, API5, ARFGAP3, ARHGAP1, ARHGAP22, ARHGEF1, ARID1A, ARK2N, ARL4A, ARL6IP6, ARL8B, ARPC4, ARPC4-TTLL3, ARTN, ASAH1, ASB6, ASF1B, ATG13,
ATG16L1, ATG16L2, ATP6V0A1, ATP6V0CP3, ATP8A1, ATPSCKMT, B4GALT7, BAG3, BANF1, BBS1, BCAS4, BCKDHA, BCL2L1, BCL6, BCO2, BECN1, BEND3, BEND6, BNIP1, BOD1, BOLA3, BOLA3-DT, BORCS8, BPTF, BRAT1,
BRPF1, BRWD1, BUD31, BX284668.6, BYSL, BZW1, BZW2, C16orf95-DT, C19orf48P, C1orf220, C1orf52, C1QBP, C1QL4, C20orf203, C6orf62, C8G, CA13, CAB39, CACNA1H, CACNA2D4, CACTIN, CASKIN2, CBL, CBY1, CCBE1,
CCDC107, CCDC142, CCDC144CP, CCDC149, CCDC9, CCT4, CCT5, CD164, CDC16, CDC40, CDC45, CDCA5, CDCA7L, CDIPT, CDIPTOSP, CDK11A, CDK16, CDK5RAP3, CDKL3, CDO1, CDYL, CDYL-AS1, CELF1, CEMIP, CENPE,
CENPN, CENPS, CENPS-CORT, CEP76, CFAP221, CFAP276, CFAP54, CFAP77, CFAP96, CFDP1, CHCT1, CHD9, CHMP3, CHP1, CIMIP5, CIRBP, CITED2, CLDN1, CLDN16, CLPB, CMC2, CNEP1R1, CNN2, CNNM2, COG8,
COIL, COL27A1, COL9A2, COMMD1, COMMD2, COMMD6, COMTD1, COPS4, COPS5, COPS7B, COPS8, COPS8-DT, COPS9, COXFA4L3, CPEB4, CPED1, CPSF1, CSHL1, CSNK1D, CSNK2A1, CSPP1, CSTPP1, CUL2, CWC25, CWC27,
CXCL12, CYB561D1, CYREN, DAP3, DCLRE1B, DCTN1, DCUN1D3, DDX18, DDX46, DDX47, DDX54, DEF8, DENND6B, DENR, DGAT2, DGAT2-DT, DGKZ, DHX30, DHX33, DHX34, DHX8, DIAPH1, DISP3, DKK1, DLST,
DNAAF10, DNAAF19, DNAAF3, DNAJC14, DNAJC2, DNLZ, DNM2, DOHH, DOP1A, DPCD, DPP8, DPP9, DRG2, DST, DUS1L, DUSP11, DUSP13B, DUT, DUT-AS1, DYNC1LI2, DYNC1LI2-DT, DZANK1, EARS2, EED, EEF1D,
EFCAB7, EFNA3, EFTUD2, EHD2, EIF1AD, EIF2D, EIF3F, EIF3G, ELAPOR1, ELN, ELOVL2, ELOVL2-AS1, EMC1, EML1, ENPP3, ENSG00000004866, ENSG00000064489, ENSG00000124593, ENSG00000139323, ENSG00000154874, ENSG00000159216, ENSG00000159712, ENSG00000181222, ENSG00000197536, ENSG00000215067,
ENSG00000223768, ENSG00000224032, ENSG00000226239, ENSG00000226435, ENSG00000226912, ENSG00000227775, ENSG00000228274, ENSG00000228624, ENSG00000229068, ENSG00000229291, ENSG00000230530, ENSG00000233975, ENSG00000234233, ENSG00000241146, ENSG00000244619, ENSG00000245281, ENSG00000245526, ENSG00000246250, ENSG00000248161, ENSG00000249216, ENSG00000250264, ENSG00000251604, ENSG00000253582, ENSG00000253603, ENSG00000254854,
ENSG00000255136, ENSG00000255568, ENSG00000257800, ENSG00000258658, ENSG00000259054, ENSG00000259171, ENSG00000260430, ENSG00000260498, ENSG00000260519, ENSG00000260572, ENSG00000260702, ENSG00000261553, ENSG00000261717, ENSG00000262099, ENSG00000264300, ENSG00000264488, ENSG00000264538, ENSG00000267001, ENSG00000267110, ENSG00000267179, ENSG00000267280, ENSG00000267986, ENSG00000268061, ENSG00000271040, ENSG00000271443,
ENSG00000272259, ENSG00000272438, ENSG00000272617, ENSG00000272916, ENSG00000273189, ENSG00000273345, ENSG00000273432, ENSG00000273674, ENSG00000275294, ENSG00000277108, ENSG00000277602, ENSG00000278013, ENSG00000279063, ENSG00000279799, ENSG00000279840, ENSG00000279886, ENSG00000280132, ENSG00000280331, ENSG00000280426, ENSG00000280890, ENSG00000280916, ENSG00000283143, EP400, EPHB3, ERCC1,
ERI2, ERLIN2, ESR2, ETV2, EWSR1, EXD1, EXD3, EXOC7, EXOSC3, EXOSC5, EXTL3, FAAP20, FAF2, FAM110A, FAM133B, FAM187A, FAM20B, FAM227A, FAM3C, FAM50B, FANCM, FBXO33, FBXO34, FBXO34-AS1, FBXW5,
FCHO1, FCHSD2, FEM1A, FGF7, FKBP3, FKRP, FLJ33534, FLT3LG, FMNL3, FOS, FRA10AC1, FRAT1, FRAT2, FRG1HP, FRS3, FUCA1, FUS, FXN, GATAD1, GCLC, GCLM, GET3, GFI1B, GFM2, GH1,
GINS4, GLI1, GNB2, GOLGA3, GORASP2, GOSR1, GPATCH2, GPBP1L1, GPR108, GRAMD1C, GRIPAP1, GSE1, GSPT1, GSTA4, GSTP1, GTF2H4, GTF3C3, GTF3C5, GUSBP1, H2AJ, H2AZ2-DT, H3C6, H4C11, H4C12, H4C16,
H4C3, H4C4, H4C8, HADHA, HADHB, HARBI1, HAUS8, HDAC1, HDAC2, HIC1, HIF1AN, HIST1H3B, HMGB1, HNRNPDL, HOXA13, HOXA5, HROB, HSPA6, HTD2, HYAL2, HYCC2, IBA57, IBA57-DT, IER2, IGFBP3,
IGFL4, IL18R1, ILF2, INAVA, INSL6, INTS1, INTS14, IPO9, IPO9-AS1, IQCH, IRGQ, ISY1, ISY1-RAB43, ITGB3BP, ITGB5, ITPR1, ITPRIP, KCNAB2, KCNH1, KCNIP2, KCNIP2-AS1, KCNT1, KCTD10, KCTD14, KCTD18,
KDELR1, KDM1A, KDM3B, KIFC1, KLHL20, KMT2A, KMT5B, KPTN, KRAS, LACTB2-AS1, LAMP1, LDLR, LIMCH1, LINC01116, LINC01140, LINC01547, LINC01569, LINC01600, LINC01775, LINC01829, LINC02324, LINC02453, LINC02615, LINC02762, LINC02980,
LINC03146, LMAN2, LOC100506474, LOC100507250, LOC101927344, LOC101929566, LOC102723971, LOC124900217, LOC124900316, LOC124903031, LOC124904769, LOC124904795, LOC124904890, LOC124905134, LOC127814295, LPIN3, LRP4, LRPPRC, LRRC37B, LRRC41, LRRC59, LRRC71, LSM11, LTBP1, LUC7L,
LYRM1, MADD, MAIP1, MAML3, MANCR, MAP3K6, MAP3K7, MAPK1IP1L, MAPKAPK3, MAPKAPK5, MAPKAPK5-AS1, MAPT, MARCHF10, MAST1, MAT2A, MBTD1, MBTPS2, MCM3AP, MCM4, MCRIP2, MED16, MED20, MED23, MED4, METTL15,
METTL26, METTL5, MGAT5B, MGRN1, MIA2, MIA2-AS1, MIAT, MIEN1, MINCR, MIPEP, MIR153-1, MIR3185, MIR4727, MIR5188, MIR548AW, MIR6068, MIR638, MIR6781, MIR7-3, MIR7-3HG, MKKS, MKRN2, MND1, MNT, MOK,
MPLKIP, MROH8, MRPL1, MRPL13, MRPL38, MRPL39, MRPL46, MRPL48, MRPS11, MRTO4, MSC-AS1, MTBP, MTCH1, MTERF1, MTERF3, MTMR14, MYL12-AS1, MYL12A, MYL12B, MYNN, MYO9B, NAPA, NBN, NCBP3, NCKAP1,
NCOA7, NDST2, NDUFAB1, NDUFAF1, NDUFAF4, NDUFB3, NDUFB7, NDUFS7, NECTIN1, NFKB2, NIP7, NKAPD1, NKIRAS2, NME1, NME1-NME2, NOB1, NOCT, NOG, NOL9, NOP10, NOSIP, NOTUM, NOXA1, NPTX1, NR2F1-AS1,
NR6A1, NRIP3, NRIP3-DT, NSA2, NSFL1C, NSL1, NUF2, NUP107, NUP54, NUP85, NUS1, NUTM1, NVL, NYAP1, ODAD1, OGA, OSBP2, OTUB1, OTUD3, OXR1, OXTR, PABPC4, PAFAH1B3, PAFAH2, PAIP1,
PAK4, PARL, PARP3, PAWRP1, PAXIP1, PAXIP1-DT, PCBD2, PCBP2, PCDHGA11, PCSK7, PDAP1, PDE2A, PDE2A-AS1, PDE4A, PDE6D, PDE7B-AS1, PDIA6, PDK2, PDS5B, PDZD9, PEMT, PEX1, PEX10, PEX13, PEX3,
PFDN4, PFKFB3, PFKFB3-AS1, PHAX, PHRF1, PIH1D2, PIK3R3, PIM1, PINK1, PKIA, PLEKHG2, PLEKHG4, PLEKHH3, PLEKHJ1, PLK2, PLXDC1, PML, PNO1, POC1B-GALNT4, POLG, POLG-DT, POLR1A, POLR1F, POLR1G, POLR2J4,
POLR2L, POLR3E, POLR3F, POP7, POR, PPARD, PPM1F, PPM1J, PPM1L, PPP1R13L, PPP1R37, PPP1R3B, PPP2CB, PPP6R3, PRDM8, PRKAB2, PRKCI, PRKDC, PRKG1-AS1, PRMT1, PRPF18, PRPF40A, PRPSAP1, PRRG2, PSIP1,
PSMB7, PSMC2, PSMC3, PSMD11, PSMD3, PSMD6, PSME3, PSMG2, PSORS1C1, PTCD3, PTCH1, PTDSS1, PTK6, PTK7, PTMA, PTOV1, PTOV1-AS1, PUS10, PXN-AS1, QRICH1, R3HCC1, RAB11A, RAB28, RAB2B, RAB3IL1,
RAD52, RAF1, RAG1, RAPGEF1, RAPGEF3, RASD1, RBBP5, RBBP6, RBIS, RBM17, RBM28, RBM45, RBM48, RCL1, REG4, REPS1, REX1BD, REXO4, RFXANK, RGS5, RGS9, RHBDD1, RHBDD3, RHOC, RHOT2,
RIBC1, RIN1, RITA1, RMRP, RN7SK, RNA5SP158, RNASE4, RNASEK, RNASEK-C17orf49, RNF130, RNF150, RNF214, RNF215, RNF216, RNU1-38P, RNU1-8P, RNU2-37P, RNU6-9, RNU7-27P, RNY3, ROBO1, RPA2, RPF1, RPL18, RPL19,
RPL21, RPL22, RPL26L1, RPL26L1-AS1, RPL38, RPLP0, RPN2, RPP14, RPS14, RPS17, RPS18, RPS20, RPS29, RPS4X, RPS7, RPSAP31, RRP1, RRP9, RSAD1, RUVBL1-AS1, RWDD1, RWDD3, RWDD3-DT, SACK1D, SACM1L,
SAMD4B, SAR1B, SASH1, SAT1, SAT1-DT, SATB2, SCAI, SCAP, SCRN2, SDCBP2, SEC14L1, SEC22B, SEC61B, SEH1L, SELENOW, SEMA3B, SEMA6B, SETD5, SF3A2, SF3A3, SGO2, SH2D6, SH3GL1, SIK2, SLBP,
SLC12A9, SLC24A1, SLC33A2, SLC35E2B, SLC39A3, SLC39A8, SLC44A1, SLC4A1AP, SLC9A1, SLC9A7, SLX9, SMARCC2, SMARCD1, SMARCD2, SMC1A, SMC3, SMG8, SMIM12, SMIM29, SMIM5, SNAP25-AS1, SNAPC4, SNHG11, SNHG17, SNHG20,
SNHG29, SNHG7, SNORA13, SNORD54, SNRPD1, SNX18, SNX32, SOCS2, SOCS3, SOD2, SPATA17, SPATA20, SPECC1, SPECC1-DT, SPHK1, SPHK2, SPINT2, SPOCD1, SREK1IP1, SRI, SRRM3, SRRM5, SRXN1, SS18, SSNA1,
ST13, ST3GAL2, STAG1, STAG1-DT, STK17A, STOML1, STX16, STX16-NPEPL1, STX18, STX18-AS1, STX3, SUDS3, SUFU, SUGCT, SUMO2, SUPT7L, SUPV3L1, SVIL, SYCE3, SYMPK, SYN1, SYNM, SYVN1, TACO1, TADA3,
TAF1C, TAFA2, TAP2, TAS1R1, TASOR, TATDN3, TBC1D19, TBC1D28, TBCK, TBL3, TCERG1, TCP11L2, TDRD7, TEX2, TFEB, TGFB1I1, TGS1, THBS1, THBS4-AS1, THSD4, THUMPD3-AS1, TIGD5, TIMM10, TIMM29, TIMM44,
TJP2, TJP3, TLCD1, TMBIM1, TMBIM6, TMEM106C, TMEM170A, TMEM198B, TMEM201, TMEM222, TMEM242, TMEM41A, TMEM68, TMEM69, TMPO-AS1, TNFAIP3, TNFRSF8, TOMM20L, TOMM22, TOP3B, TOR2A, TOX4, TP53, TPBG, TRADD,
TRAF6, TRAM1, TRDMT1, TRIM59, TRIM59-IFT80, TRIP10, TRMT44, TRPC4AP, TSC1, TSEN54, TSFM, TSLIG3B, TSPAN4, TTC39A, TTLL12, TTLL7, TUBA4A, TUBB8, TYRO3, TYW5, U2AF2, UBB, UBC, UBE2B, UBE2I,
UBE2V1P4, UBE3B, UBE3D, UBE4B, UBFD1, UBTF, UCHL3, UFD1, UFSP2, UIMC1, UPF2, UQCC6, UQCRC2, UQCRH, USHBP1, USP15, USP30, USPL1, UTP18, UTP3, VARS1, VARS2, VDAC2, VPS13D, VPS18,
VPS36, VPS37D, VPS4A, VPS51, VPS52, VPS72, VPS9D1, VRTN, VTI1A, VTI1B, VTRNA1-3, WASF1, WASF2, WDR11, WDR11-DT, WDR24, WDR36, WDR38, WDR43, WDR70, WIZ, WNK1, WRAP53, XKR6, XPNPEP3,
XPO6, YBEY, YIPF2, YTHDF2, YY1AP1, Y_RNA, Z82244.2, Z95114.4, ZBTB34, ZBTB4, ZCCHC4, ZDHHC2, ZDHHC6, ZER1, ZFPL1, ZFR, ZFTA, ZMIZ1, ZMIZ1-AS1, ZNF165, ZNF205, ZNF212, ZNF213-AS1, ZNF219, ZNF276,
ZNF3, ZNF300, ZNF329, ZNF341, ZNF398, ZNF408, ZNF490, ZNF554, ZNF576, ZNF614, ZNF628, ZNF629, ZNF76, ZNF839, ZRANB2, ZRANB2-DT
